Formation of a pool of free 40S subunits
Homo sapiens, Harmonizome dataset Reactome Pathways

Link: http://www.reactome.org/PathwayBrowser/#/R-HSA-72689
Set type: pathway
Association: protein-pathway associations from curated pathways
Measurement: association by literature curation

Genes (94):
EIF1AX, EIF3A, EIF3B, EIF3C, EIF3D, EIF3E, EIF3F, EIF3G, EIF3H, EIF3I, EIF3J, EIF3K, FAU, RPL10, RPL10A, RPL11, RPL12, RPL13, RPL13A, RPL14, RPL15, RPL17, RPL18, RPL18A, RPL19,
RPL21, RPL22, RPL23, RPL23A, RPL24, RPL26, RPL26L1, RPL27, RPL27A, RPL28, RPL29, RPL3, RPL30, RPL31, RPL32, RPL34, RPL35, RPL35A, RPL36, RPL36A, RPL37, RPL37A, RPL38, RPL39, RPL3L,
RPL4, RPL41, RPL5, RPL6, RPL7, RPL7A, RPL8, RPL9, RPLP0, RPLP1, RPLP2, RPS10, RPS11, RPS12, RPS13, RPS14, RPS15, RPS15A, RPS16, RPS17, RPS18, RPS19, RPS2, RPS20, RPS21,
RPS23, RPS24, RPS25, RPS26, RPS27, RPS27A, RPS28, RPS29, RPS3, RPS3A, RPS4X, RPS4Y1, RPS5, RPS6, RPS7, RPS8, RPS9, RPSA, UBA52
